enzyme binding (GO:0019899) (part 2 of 2)
Homo sapiens, miEAA, GO Annotations indirect mature

microRNAs, continued:
hsa-miR-4738-3p, hsa-miR-4738-5p, hsa-miR-4739, hsa-miR-4740-3p, hsa-miR-4740-5p, hsa-miR-4741, hsa-miR-4742-3p, hsa-miR-4742-5p, hsa-miR-4743-3p, hsa-miR-4743-5p, hsa-miR-4744, hsa-miR-4745-5p, hsa-miR-4746-3p, hsa-miR-4747-3p, hsa-miR-4747-5p, hsa-miR-4748, hsa-miR-4749-3p, hsa-miR-4749-5p, hsa-miR-4751, hsa-miR-4752, hsa-miR-4753-3p, hsa-miR-4753-5p, hsa-miR-4755-3p, hsa-miR-4755-5p, hsa-miR-4756-3p,
hsa-miR-4756-5p, hsa-miR-4757-3p, hsa-miR-4757-5p, hsa-miR-4758-3p, hsa-miR-4758-5p, hsa-miR-4760-3p, hsa-miR-4760-5p, hsa-miR-4761-3p, hsa-miR-4761-5p, hsa-miR-4762-3p, hsa-miR-4762-5p, hsa-miR-4763-3p, hsa-miR-4764-3p, hsa-miR-4765, hsa-miR-4766-5p, hsa-miR-4767, hsa-miR-4768-3p, hsa-miR-4768-5p, hsa-miR-4769-3p, hsa-miR-4769-5p, hsa-miR-4770, hsa-miR-4771, hsa-miR-4772-3p, hsa-miR-4773, hsa-miR-4774-3p,
hsa-miR-4774-5p, hsa-miR-4775, hsa-miR-4776-3p, hsa-miR-4776-5p, hsa-miR-4777-5p, hsa-miR-4778-3p, hsa-miR-4778-5p, hsa-miR-4779, hsa-miR-4780, hsa-miR-4781-3p, hsa-miR-4781-5p, hsa-miR-4782-3p, hsa-miR-4782-5p, hsa-miR-4783-5p, hsa-miR-4784, hsa-miR-4786-3p, hsa-miR-4786-5p, hsa-miR-4787-3p, hsa-miR-4789-3p, hsa-miR-4789-5p, hsa-miR-4790-3p, hsa-miR-4791, hsa-miR-4793-3p, hsa-miR-4793-5p, hsa-miR-4794,
hsa-miR-4795-3p, hsa-miR-4795-5p, hsa-miR-4796-3p, hsa-miR-4796-5p, hsa-miR-4797-3p, hsa-miR-4797-5p, hsa-miR-4799-3p, hsa-miR-4799-5p, hsa-miR-4802-3p, hsa-miR-4802-5p, hsa-miR-4803, hsa-miR-4804-3p, hsa-miR-4804-5p, hsa-miR-483-3p, hsa-miR-483-5p, hsa-miR-484, hsa-miR-485-5p, hsa-miR-486-3p, hsa-miR-486-5p, hsa-miR-487a-5p, hsa-miR-487b-5p, hsa-miR-488-3p, hsa-miR-488-5p, hsa-miR-489-3p, hsa-miR-490-3p,
hsa-miR-490-5p, hsa-miR-491-3p, hsa-miR-491-5p, hsa-miR-492, hsa-miR-493-3p, hsa-miR-493-5p, hsa-miR-494-3p, hsa-miR-494-5p, hsa-miR-495-3p, hsa-miR-495-5p, hsa-miR-496, hsa-miR-497-3p, hsa-miR-497-5p, hsa-miR-498-5p, hsa-miR-499a-3p, hsa-miR-499a-5p, hsa-miR-499b-3p, hsa-miR-5000-3p, hsa-miR-5000-5p, hsa-miR-5001-3p, hsa-miR-5001-5p, hsa-miR-5002-3p, hsa-miR-5002-5p, hsa-miR-5003-3p, hsa-miR-5003-5p,
hsa-miR-5004-3p, hsa-miR-5006-3p, hsa-miR-5006-5p, hsa-miR-5008-5p, hsa-miR-5009-3p, hsa-miR-5009-5p, hsa-miR-500a-3p, hsa-miR-500a-5p, hsa-miR-500b-3p, hsa-miR-501-3p, hsa-miR-501-5p, hsa-miR-5010-3p, hsa-miR-5010-5p, hsa-miR-5011-5p, hsa-miR-502-3p, hsa-miR-502-5p, hsa-miR-503-5p, hsa-miR-504-3p, hsa-miR-504-5p, hsa-miR-5047, hsa-miR-505-3p, hsa-miR-505-5p, hsa-miR-506-3p, hsa-miR-506-5p, hsa-miR-507,
hsa-miR-508-3p, hsa-miR-508-5p, hsa-miR-5087, hsa-miR-5088-3p, hsa-miR-5089-3p, hsa-miR-5089-5p, hsa-miR-509-3-5p, hsa-miR-509-3p, hsa-miR-509-5p, hsa-miR-5093, hsa-miR-5094, hsa-miR-510-3p, hsa-miR-510-5p, hsa-miR-5100, hsa-miR-511-3p, hsa-miR-511-5p, hsa-miR-512-3p, hsa-miR-512-5p, hsa-miR-513a-3p, hsa-miR-513a-5p, hsa-miR-513b-3p, hsa-miR-513b-5p, hsa-miR-513c-3p, hsa-miR-513c-5p, hsa-miR-514a-3p,
hsa-miR-514b-3p, hsa-miR-514b-5p, hsa-miR-515-5p, hsa-miR-516b-5p, hsa-miR-5186, hsa-miR-5187-3p, hsa-miR-5187-5p, hsa-miR-5189-3p, hsa-miR-5189-5p, hsa-miR-518a-5p, hsa-miR-518c-3p, hsa-miR-518c-5p, hsa-miR-518d-5p, hsa-miR-518e-5p, hsa-miR-518f-3p, hsa-miR-518f-5p, hsa-miR-5190, hsa-miR-5192, hsa-miR-5193, hsa-miR-5194, hsa-miR-5195-3p, hsa-miR-5196-3p, hsa-miR-5196-5p, hsa-miR-5197-3p, hsa-miR-5197-5p,
hsa-miR-519a-3p, hsa-miR-519a-5p, hsa-miR-519b-3p, hsa-miR-519b-5p, hsa-miR-519c-3p, hsa-miR-519c-5p, hsa-miR-519d-3p, hsa-miR-519d-5p, hsa-miR-519e-5p, hsa-miR-520a-3p, hsa-miR-520a-5p, hsa-miR-520b-3p, hsa-miR-520c-3p, hsa-miR-520c-5p, hsa-miR-520d-3p, hsa-miR-520d-5p, hsa-miR-520e-3p, hsa-miR-520f-5p, hsa-miR-520g-3p, hsa-miR-520g-5p, hsa-miR-520h, hsa-miR-522-3p, hsa-miR-522-5p, hsa-miR-523-3p, hsa-miR-523-5p,
hsa-miR-524-3p, hsa-miR-524-5p, hsa-miR-525-3p, hsa-miR-525-5p, hsa-miR-526a-5p, hsa-miR-526b-3p, hsa-miR-526b-5p, hsa-miR-527, hsa-miR-532-3p, hsa-miR-532-5p, hsa-miR-539-5p, hsa-miR-541-3p, hsa-miR-541-5p, hsa-miR-542-3p, hsa-miR-542-5p, hsa-miR-543, hsa-miR-544a, hsa-miR-544b, hsa-miR-545-3p, hsa-miR-545-5p, hsa-miR-548a-3p, hsa-miR-548a-5p, hsa-miR-548ab, hsa-miR-548ac, hsa-miR-548ad-3p,
hsa-miR-548ad-5p, hsa-miR-548ae-3p, hsa-miR-548ae-5p, hsa-miR-548ag, hsa-miR-548ah-3p, hsa-miR-548ah-5p, hsa-miR-548ai, hsa-miR-548aj-3p, hsa-miR-548aj-5p, hsa-miR-548ak, hsa-miR-548am-3p, hsa-miR-548am-5p, hsa-miR-548an, hsa-miR-548ap-5p, hsa-miR-548aq-3p, hsa-miR-548aq-5p, hsa-miR-548ar-3p, hsa-miR-548ar-5p, hsa-miR-548as-3p, hsa-miR-548as-5p, hsa-miR-548at-3p, hsa-miR-548at-5p, hsa-miR-548au-3p, hsa-miR-548au-5p, hsa-miR-548av-3p,
hsa-miR-548av-5p, hsa-miR-548aw, hsa-miR-548ay-3p, hsa-miR-548ay-5p, hsa-miR-548az-3p, hsa-miR-548az-5p, hsa-miR-548b-3p, hsa-miR-548b-5p, hsa-miR-548ba, hsa-miR-548bb-3p, hsa-miR-548bb-5p, hsa-miR-548c-3p, hsa-miR-548c-5p, hsa-miR-548d-3p, hsa-miR-548d-5p, hsa-miR-548e-3p, hsa-miR-548e-5p, hsa-miR-548f-3p, hsa-miR-548f-5p, hsa-miR-548g-3p, hsa-miR-548g-5p, hsa-miR-548h-3p, hsa-miR-548h-5p, hsa-miR-548i, hsa-miR-548j-3p,
hsa-miR-548j-5p, hsa-miR-548k, hsa-miR-548l, hsa-miR-548m, hsa-miR-548n, hsa-miR-548o-3p, hsa-miR-548o-5p, hsa-miR-548p, hsa-miR-548q, hsa-miR-548s, hsa-miR-548t-5p, hsa-miR-548u, hsa-miR-548v, hsa-miR-548w, hsa-miR-548x-3p, hsa-miR-548x-5p, hsa-miR-548y, hsa-miR-548z, hsa-miR-549a-3p, hsa-miR-550a-3-5p, hsa-miR-550a-3p, hsa-miR-550a-5p, hsa-miR-550b-2-5p, hsa-miR-551a, hsa-miR-551b-3p,
hsa-miR-551b-5p, hsa-miR-552-3p, hsa-miR-552-5p, hsa-miR-555, hsa-miR-556-5p, hsa-miR-557, hsa-miR-5571-3p, hsa-miR-5571-5p, hsa-miR-5572, hsa-miR-5579-3p, hsa-miR-5579-5p, hsa-miR-558, hsa-miR-5580-3p, hsa-miR-5580-5p, hsa-miR-5581-3p, hsa-miR-5581-5p, hsa-miR-5582-3p, hsa-miR-5582-5p, hsa-miR-5583-5p, hsa-miR-5584-3p, hsa-miR-5584-5p, hsa-miR-5585-3p, hsa-miR-5586-3p, hsa-miR-5586-5p, hsa-miR-5587-3p,
hsa-miR-5587-5p, hsa-miR-5588-3p, hsa-miR-5588-5p, hsa-miR-5589-3p, hsa-miR-5589-5p, hsa-miR-559, hsa-miR-5590-3p, hsa-miR-5590-5p, hsa-miR-5591-3p, hsa-miR-5591-5p, hsa-miR-561-3p, hsa-miR-561-5p, hsa-miR-562, hsa-miR-563, hsa-miR-564, hsa-miR-567, hsa-miR-568, hsa-miR-5680, hsa-miR-5681a, hsa-miR-5681b, hsa-miR-5682, hsa-miR-5683, hsa-miR-5685, hsa-miR-5687, hsa-miR-5688,
hsa-miR-569, hsa-miR-5690, hsa-miR-5691, hsa-miR-5692a, hsa-miR-5692b, hsa-miR-5692c, hsa-miR-5693, hsa-miR-5694, hsa-miR-5695, hsa-miR-5696, hsa-miR-5697, hsa-miR-5698, hsa-miR-5699-3p, hsa-miR-5699-5p, hsa-miR-570-3p, hsa-miR-570-5p, hsa-miR-5700, hsa-miR-5701, hsa-miR-5702, hsa-miR-5703, hsa-miR-5704, hsa-miR-5706, hsa-miR-571, hsa-miR-572, hsa-miR-574-3p,
hsa-miR-574-5p, hsa-miR-575, hsa-miR-576-3p, hsa-miR-576-5p, hsa-miR-577, hsa-miR-578, hsa-miR-5787, hsa-miR-579-3p, hsa-miR-580-3p, hsa-miR-580-5p, hsa-miR-581, hsa-miR-582-3p, hsa-miR-582-5p, hsa-miR-583, hsa-miR-584-3p, hsa-miR-584-5p, hsa-miR-585-3p, hsa-miR-585-5p, hsa-miR-586, hsa-miR-587, hsa-miR-588, hsa-miR-589-3p, hsa-miR-589-5p, hsa-miR-590-3p, hsa-miR-590-5p,
hsa-miR-591, hsa-miR-592, hsa-miR-593-3p, hsa-miR-593-5p, hsa-miR-595, hsa-miR-596, hsa-miR-597-3p, hsa-miR-597-5p, hsa-miR-598-3p, hsa-miR-599, hsa-miR-600, hsa-miR-603, hsa-miR-605-3p, hsa-miR-605-5p, hsa-miR-606, hsa-miR-6068, hsa-miR-6069, hsa-miR-607, hsa-miR-6071, hsa-miR-6072, hsa-miR-6073, hsa-miR-6074, hsa-miR-6075, hsa-miR-6076, hsa-miR-6077,
hsa-miR-6078, hsa-miR-6079, hsa-miR-608, hsa-miR-6080, hsa-miR-6081, hsa-miR-6083, hsa-miR-6085, hsa-miR-6086, hsa-miR-6088, hsa-miR-6089, hsa-miR-6090, hsa-miR-610, hsa-miR-612, hsa-miR-6124, hsa-miR-6125, hsa-miR-6126, hsa-miR-6127, hsa-miR-6128, hsa-miR-6129, hsa-miR-613, hsa-miR-6130, hsa-miR-6131, hsa-miR-6132, hsa-miR-6133, hsa-miR-6134,
hsa-miR-615-3p, hsa-miR-615-5p, hsa-miR-616-5p, hsa-miR-6165, hsa-miR-619-3p, hsa-miR-619-5p, hsa-miR-620, hsa-miR-621, hsa-miR-622, hsa-miR-623, hsa-miR-624-3p, hsa-miR-624-5p, hsa-miR-625-3p, hsa-miR-625-5p, hsa-miR-627-3p, hsa-miR-627-5p, hsa-miR-628-3p, hsa-miR-628-5p, hsa-miR-629-3p, hsa-miR-629-5p, hsa-miR-630, hsa-miR-631, hsa-miR-632, hsa-miR-633, hsa-miR-635,
hsa-miR-636, hsa-miR-637, hsa-miR-638, hsa-miR-640, hsa-miR-641, hsa-miR-642a-3p, hsa-miR-642a-5p, hsa-miR-642b-3p, hsa-miR-642b-5p, hsa-miR-643, hsa-miR-644a, hsa-miR-646, hsa-miR-647, hsa-miR-648, hsa-miR-649, hsa-miR-6499-3p, hsa-miR-6499-5p, hsa-miR-650, hsa-miR-6500-3p, hsa-miR-6500-5p, hsa-miR-6501-3p, hsa-miR-6501-5p, hsa-miR-6502-3p, hsa-miR-6502-5p, hsa-miR-6503-3p,
hsa-miR-6503-5p, hsa-miR-6504-3p, hsa-miR-6505-5p, hsa-miR-6506-5p, hsa-miR-6507-3p, hsa-miR-6507-5p, hsa-miR-6508-5p, hsa-miR-6509-3p, hsa-miR-6509-5p, hsa-miR-651-3p, hsa-miR-651-5p, hsa-miR-6510-3p, hsa-miR-6510-5p, hsa-miR-6511a-3p, hsa-miR-6511a-5p, hsa-miR-6511b-3p, hsa-miR-6511b-5p, hsa-miR-6512-3p, hsa-miR-6512-5p, hsa-miR-6513-3p, hsa-miR-6513-5p, hsa-miR-6514-3p, hsa-miR-6514-5p, hsa-miR-6515-3p, hsa-miR-6515-5p,
hsa-miR-6516-3p, hsa-miR-6516-5p, hsa-miR-652-3p, hsa-miR-652-5p, hsa-miR-653-3p, hsa-miR-653-5p, hsa-miR-654-3p, hsa-miR-654-5p, hsa-miR-655-3p, hsa-miR-655-5p, hsa-miR-656-3p, hsa-miR-656-5p, hsa-miR-657, hsa-miR-658, hsa-miR-659-3p, hsa-miR-660-3p, hsa-miR-660-5p, hsa-miR-661, hsa-miR-663a, hsa-miR-663b, hsa-miR-664a-3p, hsa-miR-664a-5p, hsa-miR-664b-3p, hsa-miR-664b-5p, hsa-miR-665,
hsa-miR-668-3p, hsa-miR-670-3p, hsa-miR-670-5p, hsa-miR-671-3p, hsa-miR-671-5p, hsa-miR-6715b-5p, hsa-miR-6716-5p, hsa-miR-6720-5p, hsa-miR-6721-5p, hsa-miR-6722-3p, hsa-miR-6722-5p, hsa-miR-6726-3p, hsa-miR-6726-5p, hsa-miR-6727-3p, hsa-miR-6728-3p, hsa-miR-6728-5p, hsa-miR-6729-3p, hsa-miR-6729-5p, hsa-miR-6731-3p, hsa-miR-6731-5p, hsa-miR-6732-3p, hsa-miR-6732-5p, hsa-miR-6733-5p, hsa-miR-6734-3p, hsa-miR-6734-5p,
hsa-miR-6735-3p, hsa-miR-6735-5p, hsa-miR-6736-3p, hsa-miR-6737-5p, hsa-miR-6738-5p, hsa-miR-6739-3p, hsa-miR-6739-5p, hsa-miR-6740-3p, hsa-miR-6741-3p, hsa-miR-6741-5p, hsa-miR-6742-3p, hsa-miR-6742-5p, hsa-miR-6743-5p, hsa-miR-6744-3p, hsa-miR-6744-5p, hsa-miR-6745, hsa-miR-6746-3p, hsa-miR-6746-5p, hsa-miR-6747-3p, hsa-miR-6747-5p, hsa-miR-6748-3p, hsa-miR-6748-5p, hsa-miR-6749-3p, hsa-miR-6749-5p, hsa-miR-675-3p,
hsa-miR-675-5p, hsa-miR-6750-3p, hsa-miR-6750-5p, hsa-miR-6751-5p, hsa-miR-6752-3p, hsa-miR-6752-5p, hsa-miR-6753-3p, hsa-miR-6753-5p, hsa-miR-6754-3p, hsa-miR-6754-5p, hsa-miR-6755-3p, hsa-miR-6755-5p, hsa-miR-6756-3p, hsa-miR-6756-5p, hsa-miR-6757-3p, hsa-miR-6757-5p, hsa-miR-6758-3p, hsa-miR-6758-5p, hsa-miR-6759-3p, hsa-miR-676-5p, hsa-miR-6760-3p, hsa-miR-6760-5p, hsa-miR-6761-3p, hsa-miR-6761-5p, hsa-miR-6762-3p,
hsa-miR-6762-5p, hsa-miR-6763-5p, hsa-miR-6764-3p, hsa-miR-6764-5p, hsa-miR-6765-3p, hsa-miR-6765-5p, hsa-miR-6766-3p, hsa-miR-6766-5p, hsa-miR-6767-3p, hsa-miR-6768-3p, hsa-miR-6768-5p, hsa-miR-6769a-3p, hsa-miR-6769a-5p, hsa-miR-6769b-3p, hsa-miR-6769b-5p, hsa-miR-6770-5p, hsa-miR-6771-3p, hsa-miR-6771-5p, hsa-miR-6772-3p, hsa-miR-6773-3p, hsa-miR-6774-5p, hsa-miR-6775-3p, hsa-miR-6776-5p, hsa-miR-6778-3p, hsa-miR-6778-5p,
hsa-miR-6779-3p, hsa-miR-6779-5p, hsa-miR-6780a-3p, hsa-miR-6780a-5p, hsa-miR-6780b-3p, hsa-miR-6780b-5p, hsa-miR-6781-3p, hsa-miR-6781-5p, hsa-miR-6782-3p, hsa-miR-6782-5p, hsa-miR-6783-3p, hsa-miR-6783-5p, hsa-miR-6784-3p, hsa-miR-6784-5p, hsa-miR-6785-5p, hsa-miR-6786-3p, hsa-miR-6787-3p, hsa-miR-6787-5p, hsa-miR-6788-3p, hsa-miR-6788-5p, hsa-miR-6789-3p, hsa-miR-6789-5p, hsa-miR-6790-3p, hsa-miR-6790-5p, hsa-miR-6791-3p,
hsa-miR-6791-5p, hsa-miR-6792-3p, hsa-miR-6792-5p, hsa-miR-6793-3p, hsa-miR-6793-5p, hsa-miR-6794-3p, hsa-miR-6794-5p, hsa-miR-6795-3p, hsa-miR-6795-5p, hsa-miR-6796-3p, hsa-miR-6796-5p, hsa-miR-6797-3p, hsa-miR-6797-5p, hsa-miR-6798-3p, hsa-miR-6798-5p, hsa-miR-6799-3p, hsa-miR-6799-5p, hsa-miR-6800-5p, hsa-miR-6801-3p, hsa-miR-6802-3p, hsa-miR-6802-5p, hsa-miR-6803-5p, hsa-miR-6804-5p, hsa-miR-6805-3p, hsa-miR-6805-5p,
hsa-miR-6806-3p, hsa-miR-6806-5p, hsa-miR-6807-3p, hsa-miR-6807-5p, hsa-miR-6808-3p, hsa-miR-6808-5p, hsa-miR-6809-3p, hsa-miR-6809-5p, hsa-miR-6810-3p, hsa-miR-6810-5p, hsa-miR-6811-3p, hsa-miR-6811-5p, hsa-miR-6812-3p, hsa-miR-6812-5p, hsa-miR-6813-3p, hsa-miR-6813-5p, hsa-miR-6814-5p, hsa-miR-6815-3p, hsa-miR-6815-5p, hsa-miR-6816-5p, hsa-miR-6817-3p, hsa-miR-6817-5p, hsa-miR-6818-3p, hsa-miR-6818-5p, hsa-miR-6819-3p,
hsa-miR-6819-5p, hsa-miR-6820-3p, hsa-miR-6821-3p, hsa-miR-6821-5p, hsa-miR-6822-3p, hsa-miR-6822-5p, hsa-miR-6823-5p, hsa-miR-6824-3p, hsa-miR-6824-5p, hsa-miR-6825-5p, hsa-miR-6826-3p, hsa-miR-6826-5p, hsa-miR-6827-3p, hsa-miR-6827-5p, hsa-miR-6828-5p, hsa-miR-6829-3p, hsa-miR-6829-5p, hsa-miR-6830-3p, hsa-miR-6830-5p, hsa-miR-6831-3p, hsa-miR-6831-5p, hsa-miR-6832-3p, hsa-miR-6832-5p, hsa-miR-6833-3p, hsa-miR-6833-5p,
hsa-miR-6834-3p, hsa-miR-6834-5p, hsa-miR-6835-3p, hsa-miR-6835-5p, hsa-miR-6836-3p, hsa-miR-6836-5p, hsa-miR-6837-3p, hsa-miR-6837-5p, hsa-miR-6838-3p, hsa-miR-6838-5p, hsa-miR-6839-3p, hsa-miR-6840-3p, hsa-miR-6840-5p, hsa-miR-6842-3p, hsa-miR-6842-5p, hsa-miR-6843-3p, hsa-miR-6844, hsa-miR-6845-3p, hsa-miR-6845-5p, hsa-miR-6846-5p, hsa-miR-6847-3p, hsa-miR-6847-5p, hsa-miR-6848-3p, hsa-miR-6848-5p, hsa-miR-6849-3p,
hsa-miR-6849-5p, hsa-miR-6850-3p, hsa-miR-6851-3p, hsa-miR-6851-5p, hsa-miR-6852-5p, hsa-miR-6853-3p, hsa-miR-6853-5p, hsa-miR-6854-5p, hsa-miR-6855-3p, hsa-miR-6855-5p, hsa-miR-6856-3p, hsa-miR-6856-5p, hsa-miR-6857-3p, hsa-miR-6857-5p, hsa-miR-6858-3p, hsa-miR-6858-5p, hsa-miR-6859-5p, hsa-miR-6860, hsa-miR-6862-3p, hsa-miR-6864-3p, hsa-miR-6864-5p, hsa-miR-6865-3p, hsa-miR-6865-5p, hsa-miR-6866-3p, hsa-miR-6866-5p,
hsa-miR-6867-3p, hsa-miR-6867-5p, hsa-miR-6868-3p, hsa-miR-6868-5p, hsa-miR-6869-3p, hsa-miR-6869-5p, hsa-miR-6870-3p, hsa-miR-6870-5p, hsa-miR-6871-3p, hsa-miR-6871-5p, hsa-miR-6872-3p, hsa-miR-6873-3p, hsa-miR-6873-5p, hsa-miR-6874-3p, hsa-miR-6874-5p, hsa-miR-6875-3p, hsa-miR-6875-5p, hsa-miR-6876-5p, hsa-miR-6877-3p, hsa-miR-6877-5p, hsa-miR-6878-3p, hsa-miR-6878-5p, hsa-miR-6879-3p, hsa-miR-6879-5p, hsa-miR-6880-3p,
hsa-miR-6880-5p, hsa-miR-6881-3p, hsa-miR-6882-5p, hsa-miR-6883-3p, hsa-miR-6883-5p, hsa-miR-6884-3p, hsa-miR-6884-5p, hsa-miR-6885-3p, hsa-miR-6885-5p, hsa-miR-6886-3p, hsa-miR-6887-3p, hsa-miR-6887-5p, hsa-miR-6888-3p, hsa-miR-6888-5p, hsa-miR-6889-3p, hsa-miR-6890-3p, hsa-miR-6890-5p, hsa-miR-6891-3p, hsa-miR-6891-5p, hsa-miR-6892-3p, hsa-miR-6892-5p, hsa-miR-6893-3p, hsa-miR-6893-5p, hsa-miR-6894-5p, hsa-miR-6895-3p,
hsa-miR-6895-5p, hsa-miR-7-1-3p, hsa-miR-7-2-3p, hsa-miR-7-5p, hsa-miR-708-3p, hsa-miR-708-5p, hsa-miR-7106-5p, hsa-miR-7107-3p, hsa-miR-7107-5p, hsa-miR-7108-3p, hsa-miR-7108-5p, hsa-miR-7109-5p, hsa-miR-711, hsa-miR-7110-3p, hsa-miR-7110-5p, hsa-miR-7111-3p, hsa-miR-7111-5p, hsa-miR-7112-3p, hsa-miR-7112-5p, hsa-miR-7113-3p, hsa-miR-7113-5p, hsa-miR-7114-3p, hsa-miR-7114-5p, hsa-miR-7150, hsa-miR-7151-3p,
hsa-miR-7152-3p, hsa-miR-7152-5p, hsa-miR-7153-5p, hsa-miR-7154-3p, hsa-miR-7154-5p, hsa-miR-7155-3p, hsa-miR-7155-5p, hsa-miR-7156-3p, hsa-miR-7157-5p, hsa-miR-7158-3p, hsa-miR-7158-5p, hsa-miR-7159-3p, hsa-miR-7159-5p, hsa-miR-7160-3p, hsa-miR-7160-5p, hsa-miR-7161-3p, hsa-miR-7161-5p, hsa-miR-7162-3p, hsa-miR-718, hsa-miR-744-3p, hsa-miR-744-5p, hsa-miR-7515, hsa-miR-758-3p, hsa-miR-758-5p, hsa-miR-759,
hsa-miR-760, hsa-miR-761, hsa-miR-762, hsa-miR-764, hsa-miR-765, hsa-miR-766-3p, hsa-miR-766-5p, hsa-miR-767-5p, hsa-miR-769-3p, hsa-miR-769-5p, hsa-miR-770-5p, hsa-miR-7702, hsa-miR-7703, hsa-miR-7706, hsa-miR-7843-3p, hsa-miR-7843-5p, hsa-miR-7844-5p, hsa-miR-7845-5p, hsa-miR-7846-3p, hsa-miR-7847-3p, hsa-miR-7849-3p, hsa-miR-7850-5p, hsa-miR-7851-3p, hsa-miR-7852-3p, hsa-miR-7853-5p,
hsa-miR-7854-3p, hsa-miR-7855-5p, hsa-miR-7856-5p, hsa-miR-7974, hsa-miR-7975, hsa-miR-7976, hsa-miR-7977, hsa-miR-7978, hsa-miR-802, hsa-miR-8052, hsa-miR-8054, hsa-miR-8055, hsa-miR-8057, hsa-miR-8058, hsa-miR-8059, hsa-miR-8060, hsa-miR-8061, hsa-miR-8062, hsa-miR-8063, hsa-miR-8064, hsa-miR-8065, hsa-miR-8066, hsa-miR-8067, hsa-miR-8068, hsa-miR-8069,
hsa-miR-8071, hsa-miR-8072, hsa-miR-8073, hsa-miR-8075, hsa-miR-8076, hsa-miR-8077, hsa-miR-8079, hsa-miR-8080, hsa-miR-8081, hsa-miR-8082, hsa-miR-8084, hsa-miR-8085, hsa-miR-8087, hsa-miR-8088, hsa-miR-8089, hsa-miR-8485, hsa-miR-873-3p, hsa-miR-873-5p, hsa-miR-874-3p, hsa-miR-874-5p, hsa-miR-875-3p, hsa-miR-875-5p, hsa-miR-876-3p, hsa-miR-876-5p, hsa-miR-877-3p,
hsa-miR-877-5p, hsa-miR-885-3p, hsa-miR-885-5p, hsa-miR-887-3p, hsa-miR-887-5p, hsa-miR-888-5p, hsa-miR-889-3p, hsa-miR-889-5p, hsa-miR-891a-3p, hsa-miR-891a-5p, hsa-miR-891b, hsa-miR-892a, hsa-miR-892b, hsa-miR-892c-3p, hsa-miR-892c-5p, hsa-miR-9-3p, hsa-miR-9-5p, hsa-miR-920, hsa-miR-921, hsa-miR-922, hsa-miR-924, hsa-miR-92a-1-5p, hsa-miR-92a-2-5p, hsa-miR-92a-3p, hsa-miR-92b-3p,
hsa-miR-93-3p, hsa-miR-93-5p, hsa-miR-933, hsa-miR-935, hsa-miR-936, hsa-miR-937-5p, hsa-miR-938, hsa-miR-939-3p, hsa-miR-939-5p, hsa-miR-940, hsa-miR-941, hsa-miR-942-5p, hsa-miR-943, hsa-miR-944, hsa-miR-95-3p, hsa-miR-95-5p, hsa-miR-9500, hsa-miR-96-3p, hsa-miR-96-5p, hsa-miR-98-3p, hsa-miR-98-5p, hsa-miR-99a-3p, hsa-miR-99a-5p, hsa-miR-99b-3p, hsa-miR-99b-5p
